# PMC8969903-Table_1.docx-0-ASCL1_ASCL1

Organism: Homo sapiens
Source: Harmonizome dataset Rummagene Transcription Factor Associations 2026
Set type: transcription factor
Association: gene-transcription factor associations from automated text-mining of biomedical literature
Measurement: association by text-mining

Genes (10):
- MSH4 (mutS homolog 4)
- TACC3 (transforming acidic coiled-coil containing protein 3)
- RB1 (RB transcriptional corepressor 1)
- NFKBIA (NFKB inhibitor alpha)
- PMS1 (PMS1 homolog 1, mismatch repair system component)
- KLF4 (KLF transcription factor 4)
- H3-3A (H3.3 histone A)
- CDKN2B (cyclin dependent kinase inhibitor 2B)
- EGFR (epidermal growth factor receptor)
- MET (MET proto-oncogene, receptor tyrosine kinase)

Study: PMC8969903
